Organism: Gallus gallus
Source: miEAA, miRBase Seed family mature

microRNAs (1):
gga-miR-6558-5p

microRNA set: AGUGAAA
